Decreased platelet glycoprotein IIb-IIIa
Homo sapiens, Human Phenotype Ontology gene annotations

Decreased cell membrane concentration of glycoprotein IIb-IIIa.

Identifier: HP:0001975
Synonyms: Reduced level of platelet glycoprotein IIb/IIIa complex
Parent terms: is a Abnormal platelet membrane protein expression

Genes with this phenotype in their diseases (2):
- ITGB3 (integrin subunit beta 3): Glanzmann thrombasthenia 2 (OMIM:619267, 21/27)
- ITGA2B (integrin subunit alpha 2b): Glanzmann thrombasthenia 1 (OMIM:273800, 12/12)
